Organism: Homo sapiens
Source: Institute of Bioinformatics, Enrichment Map gene sets

Genes (14):
CDK1, CRK, DOK1, FYN, JUN, MAP2K1, MAP2K2, NFKBIA, PTK2B, PXN, RAF1, RET, RPS6KB1, TH

Pathway: GDNF
